# decreased striatum size

Organism: Mus musculus
Source: Mouse Genome Informatics, Mammalian Phenotype annotations of single-gene genotypes

reduced size of a large cluster of dopaminergic nerve cells, consisting of the caudate nucleus and the putamen, that controls movement, balance, and walking

Genes whose perturbation gives this phenotype (22):
- Arl6 (ADP-ribosylation factor-like 6): Arl6<tm2Vcs>/Arl6<tm2Vcs> PMID:22139371
- Bbs1 (Bardet-Biedl syndrome 1): Bbs1<tm1Vcs>/Bbs1<tm1Vcs> PMID:18032602
- Bbs7 (Bardet-Biedl syndrome 7): Bbs7<tm1Vcs>/Bbs7<tm1Vcs> PMID:23572516
- Cdk5r1 (cyclin dependent kinase 5, regulatory subunit 1): Cdk5r1<tm1Lht>/Cdk5r1<tm1Lht> PMID:9010203
- Chmp1a (charged multivesicular body protein 1A): Chmp1a<Gt(XC472)Byg>/Chmp1a<Gt(XC472)Byg> PMID:30044992
- Drd1 (dopamine receptor D1): Drd1<tm1Stl>/Drd1<tm1Stl> PMID:7954836
- Dscam (DS cell adhesion molecule): Dscam<del17>/Dscam<del17> PMID:21904980
- Ebf1 (early B cell factor 1): Ebf1<tm1Rug>/Ebf1<tm1Rug> PMID:10556054
- Foxg1 (forkhead box G1): Foxg1<tm1(cre)Skm>/Foxg1<+> PMID:17640820
- Fzd3 (frizzled class receptor 3): Fzd3<tm1Nat>/Fzd3<tm1Nat> PMID:12351730
- Gsx2 (GS homeobox 2): Gsx2<tm1Ssp>/Gsx2<tm1Ssp> PMID:11731457; Gsx2<tm2.2Kc>/Gsx2<tm2.2Kc> PMID:19709628
- Mkks (McKusick-Kaufman syndrome): Mkks<tm1Vcs>/Mkks<tm1Vcs> PMID:18032602
- Ppm1l (protein phosphatase 1 (formerly 2C)-like): Ppm1l<tm1Tkoba>/Ppm1l<tm1Tkoba> PMID:27680501
- Slc25a12 (solute carrier family 25 (mitochondrial carrier, Aralar), member 12): Slc25a12<Gt(OST123999)Lex>/Slc25a12<Gt(OST123999)Lex> PMID:23216354
- Slc9a6 (solute carrier family 9 (sodium/hydrogen exchanger), member 6): Slc9a6<tm1Dgen>/Y PMID:29349289
- Sp9 (trans-acting transcription factor 9): Sp9<tm1.1Zyan>/Sp9<tm1.1Zyan> PMID:27452460
- Svbp (small vasohibin binding protein): Svbp<em1Mjom>/Svbp<em1Mjom> PMID:31363758
- Vps13a (vacuolar protein sorting 13A): Vps13a<tm1Asan>/Vps13a<tm1Asan> PMID:15686477
- Wasf1 (WASP family, member 1): Wasf1<Gt(VICTR37)1Kwak>/Wasf1<Gt(VICTR37)1Kwak> PMID:12716942
- Zdhhc13 (zinc finger, DHHC domain containing 13): Zdhhc13<Gt(AC0492)Wtsi>/Zdhhc13<Gt(AC0492)Wtsi> PMID:23077216
- Zdhhc17 (zinc finger, DHHC domain containing 17): Zdhhc17<Gt(RRJ233)Byg>/Zdhhc17<Gt(RRJ233)Byg> PMID:21775500
- Zswim6 (zinc finger SWIM-type containing 6): Zswim6<tm1.2Itl>/Zswim6<tm1.2Itl> PMID:28433741

Further genes annotated to more specific terms (1):
- Bicd2 (BICD cargo adaptor 2)

Identifier: MP:0012468
Synonyms: reduced striate body size
Parent terms: is a abnormal striatum morphology
Child terms with annotated genes: striatum atrophy (1)
